Organism: Drosophila melanogaster
Source: FlyBase phenotype annotations (phenotypic class, or the anatomical structure affected)

Genes whose perturbation gives this phenotype (2):
- ena (enabled): ena<46> (somatic clone) PMID:16003769
- shrb (shrub): shrb<4> (somatic clone) PMID:16713958

Phenotype: larval dorsal multidendritic neuron ddaB
Larval class II multidendritic neuron whose cell body is relatively ventral compared to other multidendritic neurons in the dorsal sensory cluster, slightly dorsal to ddaA (Grueber et al., 2002; Orgogozo and Grueber, 2005).
Identifier: FBbt:00002026
Parent terms: is a larval dorsal multidendritic neuron; is a larval multidendritic class II neuron
